# developmental delay with short stature, dysmorphic facial features, and sparse hair 2

Organism: Homo sapiens
Source: GenCC gene-disease validity submissions

Genes (1):
- DPH2 (diphthamide biosynthesis 2): moderate (autosomal recessive, PanelApp Australia) PMID:27421267 PMID:32576952

Identifier: MONDO:0100217
